Organism: Homo sapiens
Source: DIANA-TarBase v9 (part 2 of 2)

Targets supported by HITS-CLIP, continued:
USH2A, USP15, USP16, USP24, USP34, USP36, USP37, USP45, USP47, USP51, USP7, USP9X, UTRN, UVSSA, UXS1, VAPA, VASN, VAT1, VCAN, VDAC3, VEGFA, VEZT, VIPAS39, VIRMA, VKORC1L1,
VLDLR, VMA21, VPS11, VPS13B, VPS29, VPS36, VPS39, VPS50, VPS72, VPS8, VSNL1, WAC, WARS2, WASF1, WBP1, WBP11, WDFY3, WDHD1, WDR17, WDR26, WDR43, WDR44, WDR47, WDR55, WDTC1,
WIPF1, WIPF3, WIPI2, WNK2, WNT5A, WNT9A, WRN, WTAP, WWC2, WWC3, WWP1, WWTR1, XAF1, XIRP2, XPC, XPNPEP1, XPO5, XPOT, XRCC1, XYLB, YAP1, YEATS4, YES1, YIPF4, YLPM1,
YPEL2, YPEL4, YTHDC2, YWHAE, ZBED4, ZBTB11, ZBTB16, ZBTB21, ZBTB34, ZBTB37, ZC3H11A, ZC3H12C, ZC3H13, ZC3H15, ZCCHC8, ZDBF2, ZDHHC15, ZDHHC17, ZDHHC18, ZDHHC21, ZDHHC23, ZDHHC7, ZEB2, ZFAND4, ZFP91-CNTF,
ZFR, ZFTA, ZFY, ZFYVE9, ZHX1, ZHX2, ZHX3, ZIC2, ZMAT1, ZMAT2, ZMIZ2, ZMYM4, ZMYM6, ZMYND11, ZMYND8, ZNF14, ZNF169, ZNF18, ZNF362, ZNF382, ZNF407, ZNF414, ZNF436, ZNF445, ZNF462,
ZNF512, ZNF518B, ZNF532, ZNF536, ZNF57, ZNF577, ZNF587, ZNF592, ZNF594, ZNF608, ZNF609, ZNF623, ZNF624, ZNF644, ZNF652, ZNF655, ZNF664, ZNF667, ZNF692, ZNF778, ZNF780A, ZNF8, ZNF804A, ZNF839, ZNF84,
ZNF92, ZNRF1, ZNRF3, ZSCAN26, ZSWIM6, ZSWIM8, ZXDB, ZYG11B

Targets supported by HITS-CLIP, Microarrays (5):
C3 CASP2 HADH PLAGL2 VDAC1

Targets supported by HITS-CLIP, Microarrays, PAR-CLIP (5):
AGFG1, DCAF11, POLE3, RBMS2, TRAPPC1

Targets supported by HITS-CLIP, PAR-CLIP (1329):
AAK1, AARS2, AASDHPPT, ABHD2, ABL2, ACAD9, ACAP2, ACBD3, ACP1, ACSL3, ACTN1, ACTR2, ACVR2B, ADAM10, ADAM9, ADAR, ADCY6, ADD3, ADGRA3, ADGRE5, ADGRL1, ADIPOR2, ADNP, ADRM1, ADSS2,
AEN, AFF4, AFTPH, AGAP1, AGO1, AGPAT1, AKAP11, AKAP13, AKIRIN1, ALDH3A2, ALG2, ALG8, ALKBH5, ANGEL1, ANKFY1, ANKHD1-EIF4EBP3, ANKRD17, ANKRD42, ANKRD46, ANKRD50, ANKRD52, ANKS1A, ANO6, ANP32A, ANP32E,
ANXA6, AP1AR, AP1B1, AP2B1, AP3B1, AP3M1, APAF1, APBB2, APC, APEH, APEX1, API5, APLP2, APPBP2, APRT, ARF1, ARF3, ARFGEF3, ARFIP1, ARHGAP11A, ARHGAP32, ARHGAP35, ARHGEF12, ARID3A, ARID4B,
ARID5B, ARK2N, ARL5B, ARL6IP1, ARL8B, ARLN, ARPC5, ARRDC3, ASAP1, ASAP2, ASCC2, ASCC3, ASF1B, ASH2L, ASXL1, ATAD2, ATG5, ATG9A, ATL3, ATM, ATMIN, ATN1, ATP1B3, ATP2C1, ATP5MC3,
ATP5PD, ATP6V0A2, ATP6V0E1, ATP6V1G1, ATP9A, ATR, ATXN1, ATXN1L, ATXN7L3B, AUP1, B4GALT5, BABAM2, BAG4, BAHD1, BANF1, BAZ1B, BAZ2A, BCAP31, BCL11B, BCL7B, BDP1, BFAR, BIRC5, BIRC6, BLTP1,
BLTP2, BMPR2, BNIP2, BRD1, BRD2, BRD3, BROX, BRWD1, BRWD3, BTBD1, BTBD7, BTF3, BTG1, BTG2, BUB3, C21orf91, C2CD3, C5orf24, C6orf136, C8orf82, CA12, CALD1, CALM3, CALU, CAMSAP1,
CAMSAP2, CAMTA2, CAND1, CANX, CAP1, CAPN2, CAPN7, CAPNS1, CAPRIN1, CASKIN2, CAV1, CAVIN1, CBX3, CBX5, CBX6, CCDC117, CCDC6, CCNA2, CCNB2, CCND1, CCND2, CCNI, CCNJ, CCNT1, CCNT2,
CCT7, CD164, CD276, CD59, CD63, CDC123, CDC42SE1, CDC50A, CDCA4, CDCP1, CDH1, CDK1, CDK5RAP1, CDK5RAP2, CDK6, CDV3, CEBPD, CENPF, CEP97, CEPT1, CERS2, CERS6, CFAP97, CGAS, CGN,
CHAF1B, CHD2, CHD7, CHD8, CHD9, CHML, CHMP2B, CIC, CIRBP, CKAP2, CKAP2L, CKAP5, CKS2, CLASP2, CLCN3, CLIP1, CLK1, CLMN, CLN3, CMIP, CMTR2, CNBP, CNOT4, CNOT6L, CNOT7,
CNOT9, CNST, COMMD2, COPS2, COQ10B, CORO1C, CPD, CPEB2, CPEB4, CPNE1, CPS1, CPSF2, CPSF6, CPSF7, CRBN, CREB3L4, CREBBP, CRKL, CRTC2, CRYBG1, CSDE1, CSE1L, CSNK1A1, CSNK1G1, CSNK2A1,
CSNK2A2, CSTPP1, CTCF, CTDNEP1, CTDSPL2, CTPS1, CTSH, CUL2, CUTA, CXCR4, CYB561, CYFIP2, CYP4V2, DAG1, DAZAP1, DBNDD2, DCBLD2, DCHS1, DCK, DCP1A, DCP2, DCTN2, DCTN5, DDB1, DDR1,
DDX21, DDX24, DDX39B, DDX3X, DDX3Y, DDX42, DDX5, DDX6, DESI2, DGKH, DGLUCY, DHDDS, DHRS2, DHX15, DHX9, DIAPH1, DICER1, DISP1, DLX1, DNAJA2, DNAJA4, DNAJB14, DNAJB9, DNAJC11, DNAJC13,
DNAJC14, DNMT1, DOT1L, DPH2, DPM2, DR1, DROSHA, DSC2, DSG2, DSP, DSTYK, DUSP16, DUSP26, DUSP4, DUSP7, DYNC1H1, DYNLL2, DYNLRB1, DYRK1A, E2F2, E2F4, E2F7, EAF1, ECPAS, EEF2K,
EEIG1, EGFR, EHMT1, EID1, EIF2B1, EIF3A, EIF3I, EIF3M, EIF4A1, EIF4A2, EIF4A3, EIF4EBP2, EIF4G1, EIF4G2, ELFN2, ELL2, ELMO1, ELOVL5, ELOVL6, ELP1, EMC1, EMC7, EMSY, ENO1, ENSG00000254692,
ENSG00000284292, ENTR1, EP300, EPAS1, EPC2, EPM2AIP1, ERBB3, ERBIN, ERN1, ERO1A, ETF1, ETNK1, ETS1, ETS2, ETV5, EVI2A, EXO1, EXOC8, EZR, F11R, FAF2, FAM171A1, FAM171B, FAM20B, FAM222B,
FAM53B, FASN, FASTKD4, FAT1, FBRSL1, FBXL17, FBXL18, FBXO11, FBXO33, FBXO45, FBXW7, FDX1, FEM1B, FEM1C, FEZ1, FGFR1, FKBP1A, FKBP1C, FKBP5, FLNA, FN1, FNDC3B, FNIP1, FOS, FOXJ3,
FOXK1, FOXM1, FOXP1, FRS2, FTO, FUBP3, FUNDC1, FURIN, FUS, FZD4, FZD6, G3BP2, G6PD, GABARAPL2, GABPB2, GALNT10, GALNT2, GAN, GARRE1, GATA2, GATAD1, GBF1, GCN1, GDE1, GDI1,
GEMIN5, GET4, GFRA1, GGA3, GGPS1, GHITM, GID8, GINS2, GIT1, GLCCI1, GLS, GLUD1, GLYR1, GMEB2, GMFB, GNA12, GNA13, GNAI2, GNG12, GOLGA3, GOLGA4, GOLGB1, GOLT1B, GPBP1, GPCPD1,
GPI, GPR160, GPR63, GPRIN3, GPSM3, GRAMD1A, GRB10, GRSF1, GTF2A1, GTF2I, GTF3C4, GTPBP10, GXYLT1, H4C2, HACE1, HADHA, HAPSTR1, HAX1, HCFC2, HECTD1, HELLS, HELQ, HELZ, HERC1, HERPUD1,
HIF1A, HIPK1, HIPK2, HIPK3, HLA-DPA1, HLA-DRB5, HM13, HMGB2, HNRNPA2B1, HNRNPA3, HNRNPAB, HNRNPC, HNRNPH1, HNRNPH3, HNRNPK, HNRNPL, HNRNPUL1, HP, HS2ST1, HS3ST3B1, HSP90AB1, HSP90B1, HSPA4L, HSPA8, HUWE1,
HYCC2, ICE2, IER2, IFNGR1, IGF1R, ILF3, ILRUN, IMMT, INO80D, INSIG1, INTS1, IPO11, IPO5, IPO7, IQSEC2, IREB2, IRF6, ITGA2, ITGAE, JADE1, JMY, JPH1, KANK2, KANSL1, KBTBD6,
KBTBD7, KCMF1, KDM1A, KDM3B, KDM5A, KDM5B, KDM7A, KHDC4, KHDRBS3, KHSRP, KIDINS220, KIF18B, KIF23, KITLG, KLF5, KLF6, KLHDC10, KLHL11, KLHL18, KLHL42, KLHL8, KLHL9, KMT2A, KMT2C, KMT2D,
KMT5B, KNTC1, KPNA5, KPNB1, KRIT1, KTN1, LAMB2, LAMP2, LAPTM4A, LARP1, LARP4, LASP1, LBR, LCMT2, LDB1, LEMD3, LEO1, LETMD1, LGR4, LHFPL2, LIMA1, LIN7C, LIPH, LMAN1, LMBR1,
LMLN, LMNB2, LMTK2, LONRF1, LPGAT1, LPP, LRATD2, LRP11, LRRC57, LRRC59, LRRC8A, LRRN1, LSM11, LSR, LTBP4, LUC7L2, LUC7L3, LYSMD3, MACO1, MAFB, MAML1, MAML2, MAN2A2, MANBA, MAP1B,
MAP3K3, MAP3K7, MAP4, MAPK1, MAPK8, MAPK8IP3, MAPKAPK5, MARCHF5, MARCHF6, MARCHF7, MARCKS, MARF1, MARS1, MAST3, MASTL, MAVS, MAX, MAZ, MBD2, MBD6, MBOAT7, MBTPS1, MCL1, MCM3, MCM8,
MED13, MED13L, MED15, MED19, MED25, MESD, MEX3A, MEX3B, MFF, MFSD11, MGA, MGAT5, MGST2, MID1IP1, MIDN, MKI67, MKLN1, MLEC, MLLT3, MLPH, MMD, MMS22L, MPRIP, MRFAP1, MRPS18B,
MSH6, MSI2, MSL1, MSL2, MTA2, MTCL2, MTHFD2, MTMR1, MTMR4, MTMR9, MTO1, MTPN, MTUS1, MTX3, MUC5B, MVP, MXI1, MYBL2, MYH9, MYL12B, MYO10, MYO1C, MYO9A, MYOF, MYPOP,
NAA30, NAA50, NAB1, NAP1L1, NAP1L5, NAPA, NBN, NCAPD2, NCAPG, NCAPG2, NCK1, NCOA6, NCOR1, NDRG3, NDUFAF4, NDUFB8, NEDD4, NEK9, NEMP1, NETO2, NF1, NFAT5, NFATC3, NFE2L2, NFIC,
NFKB1, NFYA, NGLY1, NHLRC2, NHS, NIN, NIPA2, NIPBL, NIT1, NOL6, NOLC1, NOP14, NOTCH2, NPAS2, NPAT, NR1D2, NR2C1, NR2C2, NR2F2, NR3C1, NRIP1, NRN1, NRXN3, NSD1, NSFL1C,
NSMCE1, NSUN3, NT5DC2, NUCKS1, NUDT15, NUDT21, NUFIP2, NUMA1, NUP153, NUP155, NUP214, NUP50, NUP58, NUP62, NUP98, NXPH4, OAS2, OAZ1, OAZ2, OCLN, ODC1, OGT, OLA1, ORC5, ORMDL1,
OSBP, OSBPL8, OSTC, OTUD6B, OTUD7B, OXR1, P4HB, PABIR2, PABPC3, PACS1, PAK2, PALS1, PAPPA, PARP14, PAXBP1, PBRM1, PCDHA9, PCDHGA1, PCDHGB6, PCGF1, PCGF5, PCM1, PCMT1, PCNP, PCNX3,
PDE4B, PDHA1, PDIA4, PDIA6, PDLIM1, PDLIM5, PEA15, PEG10, PELI1, PELP1, PEX26, PEX5, PFKFB3, PFKP, PFN1, PGAP4, PGM1, PHACTR4, PHB1, PHB2, PHF13, PHF6, PHF8, PIAS1, PIGS,
PIK3CA, PIK3R1, PLAG1, PLCG1, PLEKHA5, PLS3, PMEPA1, PNN, POFUT3, POGZ, POLG, POLR1B, POLR2B, POM121C, POU2F1, PPAN-P2RY11, PPDPF, PPIF, PPIG, PPM1A, PPM1D, PPP1R10, PPP1R12A, PPP1R15B, PPP1R16B,
PPP1R9B, PPP2R2C, PPP2R5C, PPP4R1, PPP4R3A, PPP6C, PPT1, PPTC7, PRC1, PRDM2, PRDM4, PRELID3B, PRKACA, PRKAR2A, PRKDC, PRMT5, PROSER1, PRPF38A, PRPF40A, PRPF8, PRR14L, PRRC2A, PRRC2C, PSD3, PSEN1,
PSKH1, PSMA5, PSMB4, PSMD1, PSMD11, PSMD14, PSMD2, PSMD3, PSME4, PTBP3, PTDSS1, PTEN, PTGFRN, PTK7, PTPN12, PTPN3, PTPRF, PTPRJ, PTPRK, PUM1, PUM2, PURB, PUS7, PXN, QKI,
R3HDM4, RAB10, RAB11FIP1, RAB21, RAB22A, RAB35, RAB3GAP2, RAB5B, RAB7A, RAB8A, RAB8B, RAC1, RACGAP1, RAD21, RAD23B, RAD50, RAI1, RALGAPB, RALGPS2, RANBP2, RANGAP1, RAP1A, RAP2B, RAPGEF2, RARA,
RASA1, RAVER1, RBFOX2, RBM15B, RBM23, RBM28, RBM3, RBM33, RC3H1, RC3H2, RCC2, RCN2, REEP3, RELA, RELN, RESF1, REV3L, RGPD5, RGS3, RHOA, RHOBTB3, RICTOR, RIF1, RIMOC1, RIT1,
RMDN1, RNF10, RNF103, RNF11, RNF114, RNF121, RNF138, RNF139, RNF157, RNF168, RNF185, RNPS1, RO60, RORA, RPLP0, RPLP1, RPP14, RPP30, RPRD2, RPS16, RPS3, RPS6KA4, RPS6KC1, RREB1, RRM1,
RRM2B, RRN3, RRP1B, RSBN1, RSF1, RSL1D1, RTN3, S100A16, SAMD1, SAMD4B, SAMD8, SAMTOR, SAR1B, SART3, SBNO1, SC5D, SCAF11, SCAMP2, SCAMP3, SCD, SCOC, SCP2, SCRN1, SDE2, SDHC,
SEC24C, SEC24D, SEC31A, SEC61A1, SECISBP2L, SELENOF, SEMA6A, SENP3, SENP5, SEPTIN2, SERINC1, SERP1, SETD1B, SETD3, SETDB1, SF3A1, SF3B2, SF3B3, SFT2D2, SH2B3, SH3BP4, SH3GL1, SH3GLB1, SHC1, SHOC2,
SHPRH, SHROOM3, SIAH1, SIAH2, SIN3A, SIPA1L1, SIRT5, SIX1, SKI, SKIL, SLC15A4, SLC16A1, SLC16A3, SLC16A6, SLC16A9, SLC25A17, SLC25A3, SLC25A30, SLC25A36, SLC25A5, SLC26A11, SLC30A1, SLC30A6, SLC35F2, SLC38A1,
SLC39A14, SLC43A2, SLC44A5, SLC50A1, SLC5A3, SLC6A13, SLC6A7, SLC71A1, SLC71A2, SLC7A5, SMAD4, SMAD5, SMAD7, SMAP1, SMARCAD1, SMARCC1, SMARCC2, SMARCD1, SMARCD2, SMARCE1, SMC2, SMC3, SMCHD1, SMG1, SMG5,
SMG8, SMIM13, SMIM14, SMIM15, SMNDC1, SND1, SNPH, SNRNP200, SNX19, SNX27, SNX3, SNX33, SNX5, SOCS4, SOCS6, SOCS7, SON, SOX9, SP1, SP2, SPAG5, SPECC1L, SPEN, SPIN1, SPINT1,
SPOPL, SPRYD3, SPTAN1, SPTBN1, SPTLC2, SPTSSA, SRCAP, SREBF1, SREBF2, SREK1, SRFBP1, SRI, SRPK1, SRPRA, SRRT, SRSF2, SRSF4, SRSF7, ST3GAL1, STAT3, STAT6, STAU1, STIP1, STRADA, STRN3,
STX12, STX1A, SUCLG1, SUCO, SUGP2, SUGT1, SUN1, SURF4, SWAP70, SWSAP1, SYDE1, SYNE2, TACC1, TADA1, TAF10, TANK, TAOK2, TAP2, TARDBP, TASOR2, TAX1BP3, TBL1X, TBL1XR1, TCF4, TCF7L2,
TDP1, TENM2, TENT4A, TFAM, TFCP2, TFG, TGFBRAP1, TGOLN2, THBS1, THRAP3, THUMPD1, THUMPD3, TIFA, TIMM23, TIMMDC1, TIMP1, TJAP1, TJP1, TK1, TLCD4, TLE4, TLNRD1, TMC6, TMCC1, TMED7,
TMED8, TMEM127, TMEM161A, TMEM245, TMEM256, TMEM33, TMEM41B, TMEM87A, TMOD3, TMPO, TMT1A, TNFAIP3, TNFRSF19, TNPO1, TNPO2, TNRC18, TNRC6B, TNRC6C, TOB1, TOP2A, TOP2B, TOP3A, TOPBP1, TOR1AIP2, TP53INP1,
TPD52L2, TPR, TPRA1, TPX2, TRA2B, TRAF6, TRAM1, TRAP1, TRAPPC14, TRIAP1, TRIB1, TRIM24, TRIM35, TRIM41, TRIM66, TRIO, TRIP11, TRMT10C, TRUB1, TSC22D2, TSPYL1, TSPYL4, TTBK2, TTI1, TTYH3,
TUBA1A, TUBA1B, TUBB, TUBB2A, TXLNA, TXNDC11, TXNDC5, TXNL1, UBAP1, UBE2D1, UBE2G1, UBE2I, UBE2Z, UBE4B, UBFD1, UBQLN1, UBR3, UBXN7, UGCG, UHMK1, UMPS, URB2, USF2, USO1, USP10,
USP11, USP12, USP14, USP21, USP22, USP25, USP31, USP32, USP33, USP38, USP46, USP5, USP54, USP6NL, USP8, UTP11, UTP20, VAMP2, VANGL1, VARS2, VASH2, VCPIP1, VEZF1, VHL, VMP1,
VPS35, VPS37B, VPS54, VTA1, WASF2, WDFY1, WDFY2, WDR1, WDR13, WDR83OS, WEE1, WNK1, WSB1, WSB2, WWC1, XBP1, XIAP, XPO1, XPO4, XPO7, XRCC5, XRCC6, XRN2, YBX2, YIPF5,
YIPF6, YOD1, YTHDC1, YTHDF2, YWHAB, YWHAG, YWHAQ, YWHAZ, ZBED6, ZBTB1, ZBTB10, ZBTB18, ZBTB20, ZBTB4, ZBTB41, ZBTB44, ZBTB6, ZBTB7A, ZC3H4, ZC3H7A, ZC3HAV1L, ZC3HC1, ZCCHC10, ZCCHC24, ZDHHC6,
ZFAND3, ZFAND5, ZFHX2, ZFHX4, ZFP36L1, ZFP36L2, ZFP91, ZFYVE16, ZMYND19, ZNF106, ZNF107, ZNF141, ZNF148, ZNF200, ZNF207, ZNF275, ZNF280C, ZNF280D, ZNF281, ZNF292, ZNF326, ZNF335, ZNF441, ZNF460, ZNF516,
ZNF534, ZNF638, ZNF654, ZYX

Targets supported by HITS-CLIP, PAR-CLIP, qCLASH (15):
PANK3, MT-ND4, PHC3, SYNGR2, CDK13, FTL, SP4, RBM39, SLC12A2, XPO6, DUSP1, BHLHE40, SEC24A, ZZEF1, ANXA5

Targets supported by HITS-CLIP, qCLASH (3):
AGTPBP1, SLC35F5, PSAP

Targets supported by Microarrays (27):
CEP85, MCM2, ATP10B, TUB, CDH10, SULT1B1, NAA40, ERV3-1, FAM234A, GABRB1, ZNF730, PCDHB3, CBLN2, ADH1C, FGB, STATH, TSPAN7, TMEFF2, NXT2, MANEAL, SPRYD4, SLITRK6, SULT1E1, FLRT3, E2F1,
CAPN6, HR

Targets supported by Microarrays, PAR-CLIP (8):
- JPT2 (Jupiter microtubule associated homolog 2)
- TBC1D13 (TBC1 domain family member 13)
- UROS (uroporphyrinogen III synthase)
- ZNF726 (zinc finger protein 726)
- TSPAN31 (tetraspanin 31)
- TSC22D4 (TSC22 domain family member 4)
- TRIM14 (tripartite motif containing 14)
- CDCA3 (cell division cycle associated 3)

Targets supported by PAR-CLIP (1341):
AAR2, AARS1, ABCA2, ABCC1, ABCC12, ABCC2, ABCF1, ABCG1, ABHD12, ABHD14B, ABHD17B, ABHD17C, ABITRAM, ABL1, ACOT7, ACOX1, ACTB, ACTBL2, ACTG1, ACTR6, ACVR1C, ACVR2A, ADAM17, ADAM19, ADAMTS14,
ADARB2, ADGRB2, ADGRG6, ADGRL2, ADM2, ADORA2B, AFDN, AFF1, AHNAK, AHRR, AIG1, AJM1, AK2, AKAP1, AKAP8, AKAP8L, AKAP9, AKT1S1, ALAS1, ALDH9A1, ALG11, ALPK3, ALYREF, AMMECR1, AMOTL2,
AMPD2, ANGEL2, ANKAR, ANKEF1, ANKLE2, ANKRD11, ANKS6, ANO5, ANO8, ANXA7, AOC2, AOC3, AP1M2, AP1S1, AP1S3, APOL6, APTX, AQP3, AR, ARB2A, ARHGAP1, ARHGAP17, ARHGAP31, ARHGAP6, ARHGEF2,
ARIH2, ARL14EP, ARL4D, ARL8A, ARMC1, ARMC7, ARNT, ARPIN, ARRB1, ASB6, ASIC3, ASNSD1, ASPH, ASPM, ASS1, ATF5, ATF6, ATF7, ATG101, ATG16L1, ATG2B, ATG4A, ATG4D, ATOSA, ATOSB,
ATP11C, ATP1A3, ATP1B1, ATP5F1B, ATP5IF1, ATP5MC2, ATP6V0D1, ATP6V1D, ATP7B, AZIN1, B4GALNT1, B4GALT1, B4GALT2, B4GALT6, BAG6, BAHCC1, BAIAP2L1, BARHL1, BBC3, BCAT2, BCCIP, BCL2L11, BCL9, BCL9L, BCLAF1,
BECN2, BEGAIN, BIRC2, BIRC3, BIVM-ERCC5, BLNK, BLTP3A, BMP3, BPTF, BRAF, BRCC3, BRD10, BRD4, BRD9, BRF2, BRIX1, BRK1, BRPF3, BSG, BTBD10, BTN2A1, C18orf32, C19orf44, C1orf174, C1QBP,
C2orf66, C4orf50, C5orf22, C6orf120, C6orf62, C8orf58, CACUL1, CALM2, CALML4, CALR, CAMK4, CAPG, CAPN15, CAPRIN2, CARF, CARS1, CASP7, CBLB, CBX2, CCAR2, CCDC85C, CCDC93, CCM2, CCN1, CCNB1,
CCND3, CCNG1, CCNL1, CCNY, CCR6, CCT2, CD74, CD9, CDC25C, CDC34, CDC5L, CDCA5, CDK2, CDKL5, CDKN1B, CDR2, CDYL, CENPO, CEP170B, CERT1, CES3, CFAP54, CHD4, CHEK1, CHERP,
CHFR, CHKB, CHMP1A, CHST15, CHTOP, CIAO2B, CIAPIN1, CIMAP1D, CIZ1, CLDN12, CLDN15, CLDN7, CLEC2B, CLN6, CLP1, CLSPN, CLSTN1, CLU, CMPK1, CMTM6, CNN2, CNNM4, CNOT12, CNOT3, CNPPD1,
COA1, COG8, COL18A1, COL3A1, COL6A1, COMMD10, COPS3, COPS7B, COQ8A, CORO1A, COX15, COX4I1, CPT2, CREG1, CRK, CROT, CSPG4, CSRP1, CTDSP1, CTDSPL, CTNNA1, CTSD, CTSF, CTSS, CUL3,
CUTC, CUX1, CWC15, CXADR, CXXC4, CYB561D1, CYB5R1, CYBC1, CYRIB, CYSTM1, CYTH3, DAPK3, DCAF12L2, DCAF15, DCAF7, DCDC1, DCTN3, DCTPP1, DDA1, DDAH2, DDB2, DDX47, DDX54, DDX56, DDX59,
DEDD2, DEF8, DEGS1, DENND2D, DENND4B, DENND5A, DFFA, DGCR2, DHCR7, DHRS3, DHX30, DIAPH2, DIAPH3, DIRAS1, DIS3, DISC1, DLD, DLST, DMC1, DMTF1, DMTN, DNAJB2, DNMBP, DNMT3A, DOCK10,
DOK3, DOLPP1, DPP9, DPY19L4, DRAM2, DRC4, DRG1, DSEL, DTL, DUSP3, DUSP6, DUSP8, DYNLT1, E2F5, E2F6, EBF1, EDC3, EDC4, EEF1D, EEF2, EEIG2, EFHD2, EFNA4, EFTUD2, EGR1,
EHF, EIF1, EIF2A, EIF2AK2, EIF4H, EIF5A, ELF1, ELK1, ELOF1, EMILIN2, EMP3, ENSG00000270299, ENTPD1, ENTPD2, ENTPD4, EPCAM, EPHA2, EPHX1, EPN3, EPOP, ERF, ERGIC3, ERP29, ERRFI1, ESD,
ETV3, ETV4, EWSR1, EXD2, EXPH5, EXTL3, EYA3, EYA4, FAAP20, FADS2, FAM120B, FAM131A, FAM168B, FAM177A1, FAM193A, FAM217B, FAM241A, FAN1, FARP2, FAS, FBXO32, FBXO41, FBXW5, FBXW8, FCHSD1,
FECH, FGF19, FHIP1A, FHIP1B, FHIP2A, FHOD3, FJX1, FKBP15, FKBP6, FLNC, FLOT2, FNTB, FOXD1, FOXJ2, FOXO4, FRK, FRMD3, FSBP, FSTL3, FSTL5, FTH1, FUCA1, FXN, FXR1, FXR2,
FYCO1, FYRD1, FZD1, FZD7, GAB3, GAL3ST1, GANAB, GATA1, GATA3, GATAD2B, GCLC, GDAP1, GDAP2, GDI2, GFOD2, GGA1, GID4, GIGYF1, GINM1, GLCE, GLE1, GLG1, GMNN, GMPPB, GNA11,
GNG7, GNL3L, GNPDA2, GON4L, GOSR2, GPC2, GPR107, GPR108, GPR15, GPR153, GPR161, GPSM1, GPSM2, GRB7, GRHL2, GRK2, GRK4, GRK5, GRK6, GRPEL1, GSE1, GSK3B, GSKIP, GTF3C1, GTF3C2,
GTPBP2, GTSE1, H2AZ1, H3C11, H3C12, H4C1, H4C16, HAS3, HAUS6, HBEGF, HBS1L, HDGF, HDGFL2, HEATR6, HEBP1, HEBP2, HGS, HINFP, HLA-DMA, HLA-DRB1, HMG20A, HMGXB3, HNRNPA1, HNRNPDL, HNRNPLL,
HNRNPU, HOXB8, HOXC9, HSP90AA1, HSPA5, HSPA9, HSPG2, HYCC1, IBA57, IBTK, ICAM5, ICMT, ID3, IFI44L, IFNLR1, IFT38, IFT57, IGF2BP1, IGF2R, IKZF2, IKZF3, IL17RC, IL21R, IMPA2, IMPDH2,
INCENP, ING5, INPP5K, INSR, INTS15, INTS6L, IPMK, IQGAP3, IRAK1, IRF1, IRF2, IRF4, IRF9, IRGQ, IRS1, IRS2, ISCU, ISG20L2, IST1, ITGA3, ITGA4, ITGB1, ITGB4, ITM2B, ITPKC,
JAK3, JCAD, JMJD4, JMJD6, JUP, KATNA1, KCNN4, KCTD2, KDELR1, KHNYN, KIAA0040, KIAA0513, KIAA0930, KIAA1958, KIF20A, KIF3A, KIRREL1, KLC1, KLF12, KLF13, KLF2, KLF4, KLHL20, KLHL28, KLHL36,
KMT5A, KRABD5, KREMEN1, KRT8, KRT80, LAMC1, LANCL1, LAPTM4B, LARGE1, LARGE2, LDLR, LDLRAP1, LENG8, LETM1, LIPG, LITAF, LLPH, LMAN2L, LMBR1L, LMF2, LMO7, LRCH1, LRFN4, LRRC75A, LRRC8B,
LRRFIP1, LTBP3, LYN, MAF1, MAGI3, MAP2K4, MAP3K11, MAP3K4, MAPKAPK2, MARK2, MAU2, MBD1, MBD3, MCM9, MCMBP, MCOLN2, MDC1, MDM2, MDM4, MEAF6, MECP2, MED21, MED22, MED9, MEF2D,
METRNL, METTL16, METTL21A, METTL23, MEX3C, MEX3D, MFAP3, MGAT1, MGST1, MICALL2, MICB, MICU2, MINAR1, MIX23, MKNK2, MLF1, MLF2, MLH3, MLLT6, MLX, MLXIP, MMGT1, MMP24OS, MOB1B, MOB3A,
MORC4, MOSMO, MOV10, MPHOSPH8, MRE11, MRGBP, MRM1, MRM2, MROH1, MRPL10, MRPL28, MRPL35, MRPL43, MRPL44, MRPL49, MRPL57, MRPS16, MRPS35, MRPS9, MRS2, MSC, MSMO1, MSX1, MT-CO1, MT-CYB,
MT-ND6, MTAP, MTERF3, MTFMT, MTMR12, MTNAP1, MTRR, MXD1, MYADM, MYCBP, MYCL, MYL6, MYLIP, MYO1E, N4BP1, NAA10, NAA60, NACA, NALF2, NANS, NAPG, NARS2, NBEAL2, NCAPH, NCBP2,
NCKAP1L, NCS1, NCSTN, NDC1, NDRG1, NDUFA11, NDUFA9, NDUFAF3, NDUFB4, NDUFC2, NDUFS2, NDUFS3, NECTIN1, NEK3, NEK4, NEO1, NFATC2, NGRN, NIBAN2, NIP7, NKIRAS2, NKX6-1, NLGN2, NME1, NMI,
NOA1, NOC2L, NOL10, NOP16, NOP9, NOS1, NOSIP, NOTUM, NPM3, NQO2, NR1H2, NR4A1, NSD3, NSMCE3, NSUN4, NSUN5, NUCLEOLIN, NUDCD1, NUMBL, NUP188, NUP210, NUP54, NUP62CL, NUP88, OCIAD1,
OCIAD2, ODF2, ODR4, OPA3, OPRL1, ORC6, ORMDL3, OS9, OSBPL3, OTUB1, PA2G4, PACC1, PAF1, PAFAH1B2, PAK4, PANK4, PAQR4, PAQR5, PARD6B, PARG, PARP12, PARP4, PARP6, PASK, PAXX,
PBX2, PCBD1, PCBP1, PCBP2, PCBP4, PCGF2, PCNX1, PCNX2, PDAP1, PDCD10, PDCD11, PDCL, PDE7A, PDIA3, PDIK1L, PDK1, PDP1, PDP2, PDXK, PECR, PEF1, PELO, PER1, PER2, PEX6,
PFDN1, PFDN5, PFKFB2, PFKM, PGD, PGP, PGRMC1, PHACTR2, PHC2, PHF10, PHLDA3, PHLDB2, PHTF2, PIAS3, PIGA, PIGL, PIGT, PIGW, PIK3CD, PIK3R3, PIM2, PISD, PITHD1, PKM, PKNOX1,
PLCD3, PLEC, PLEKHB2, PLEKHO2, PLGRKT, PLK1, PLK3, PLOD1, PLSCR3, PLXNA1, PNPO, PODXL, POFUT1, POGLUT1, POLE2, POLE4, POLK, POLR1A, POLR1D, POLR1H, POLR2D, POLR2F, POM121, POP5, POPDC2,
POU2F2, PPARA, PPARGC1B, PPCS, PPIL2, PPIL4, PPM1G, PPP1R37, PPP1R3B, PPP1R8, PPP2R3A, PPP3R1, PPRC1, PRCC, PRDM11, PRKAG1, PRKAR1A, PRKAR1B, PRMT2IP, PROCR, PRPF39, PRPF6, PRPS1, PRR12, PRR16,
PRRC1, PRSS53, PSMA4, PSMB7, PSMC2, PSMD10, PSMD12, PSMD6, PSMG2, PSMG4, PSPC1, PTBP1, PTGES3, PTN, PTPA, PTPN13, PTPN18, PTPRC, PTPRS, PTTG1, PTTG1IP, PTTG2, PUF60, PYCR1, PYCR2,
PYGL, PYURF, QSOX1, R3HCC1, R3HDM2, RAB11A, RAB11FIP2, RAB14, RAB17, RAB23, RAB27B, RAB2B, RAB30, RAB3B, RAB3IL1, RAB3IP, RABEP1, RABGAP1L, RABL6, RAC3, RACK1, RAD54L2, RALBP1, RALGAPA1, RAPGEF1,
RAPH1, RASA3, RASAL2, RBAK, RBCK1, RBIS, RBL1, RBM10, RBM12B, RBM14, RBM15, RBM25, RBM8A, RBMXL2, RBPJ, RCSD1, RDH11, RDH14, RECQL4, RELL1, RELT, REPIN1, RERE, REST, RETREG3,
REXO1, RFC5, RFWD3, RFX5, RGL3, RGP1, RGS10, RHOU, RIOK2, RIOK3, RMDN3, RMP24, RNASE4, RNASEH1, RNASEH2A, RNF123, RNF19A, RNF38, RNF4, RNMT, RNPEP, RPF1, RPGR, RPL15, RPL24,
RPL27A, RPL28, RPL29, RPL30, RPL34, RPL37A, RPL5, RPN2, RPS19BP1, RPS20, RPTOR, RPUSD1, RRAGC, RRP8, RSRC2, RTEL1, RTN4, RTN4RL2, RUNX2, RUSF1, S100A4, S1PR1, SACK1G, SACS, SAFB,
SAMD14, SAP18, SAP30L, SARAF, SAT1, SAYSD1, SBF1, SBK1, SBNO2, SCML1, SCYL3, SDC1, SDF2, SDHD, SEC14L1, SEC22A, SEC23IP, SELENOI, SELENOS, SELENOT, SENP2, SENP6, SEPTIN11, SEPTIN8, SERINC3,
SERTAD2, SESN2, SETD4, SETD7, SF1, SF3B5, SFXN2, SFXN4, SFXN5, SGMS1, SGMS2, SGO2, SGPL1, SHANK3, SHKBP1, SIGMAR1, SIK2, SIN3B, SIPA1, SIPA1L3, SLC10A7, SLC16A5, SLC1A1, SLC22A23, SLC25A38,
SLC25A39, SLC27A4, SLC29A2, SLC2A3, SLC30A8, SLC35A1, SLC35A4, SLC9A3, SLCO5A1, SMCR8, SMIM19, SMIM7, SMPD4, SMUG1, SNRPF, SNRPN, SNU13, SNW1, SNX10, SOCS1, SOD2, SORBS3, SOS1, SP3, SPATA2,
SPATA20, SPCS3, SPEG, SPINT2, SPRING1, SPTBN4, SPTY2D1, SREK1IP1, SRPRB, SRSF1, SRSF10, SRSF11, SRSF3, SRSF5, SRSF6, SSB, SSH1, SSR1, SSR3, STAG2, STARD3, STC2, STEAP3, STIM2, STIMATE,
STK35, STMN3, STT3A, STX11, STX3, SUCLA2, SUDS3, SUPT20H, SUPT5H, SUPT6H, SYAP1, SYCP2L, SYNGR1, SYTL1, TAB2, TAB3, TAF2, TAF7, TAF8, TAGLN2, TAPBP, TATDN1, TBC1D10B, TBC1D12, TBCD,
TCEAL8, TCERG1, TCOF1, TCTN3, TEAD2, TEF, TENT5A, TERF2, TERF2IP, TET1, TET2, TEX2, TEX261, TFIP11, TFRC, TGFA, TGFBR2, THAP1, THOC3, THSD1, TICAM1, TICRR, TIMELESS, TIMM10B, TIMM50,
TIMM9, TLE3, TLE5, TLX3, TM9SF3, TM9SF4, TMBIM6, TMED10, TMED2, TMEM109, TMEM138, TMEM161B, TMEM178B, TMEM181, TMEM192, TMEM201, TMEM203, TMEM230, TMEM250, TMEM259, TMEM41A, TMEM50B, TMEM54, TMEM60, TMEM63B,
TMEM64, TMEM94, TMEM9B, TMTC2, TMX2, TNF, TNFRSF10B, TNFRSF1A, TNFSF13B, TNIP1, TNK2, TNS4, TOB2, TOMM6, TONSL, TOX4, TPD52, TRAF5, TRANK1, TRIB3, TRIM11, TRIM27, TRIM28, TRIM52, TRIP10,
TRIR, TRMT112, TROAP, TSC1, TSG101, TSN, TSPAN1, TSPAN15, TSPAN3, TTI2, TUBA1C, TUBD1, TUBG2, TUBGCP3, TXNL4A, TYMS, U2AF2, UBE2C, UBE2D3, UBE2G2, UBE2J1, UBE2L3, UBE2O, UBE2R2, UBN1,
UBP1, UBR5, UCHL5, UCK2, UGT8, UMAD1, UNC119B, UNC13A, UNC50, UNG, UQCC6, UQCR11, URB1, URGCP, USP1, USP19, USP3, USP39, USP42, UTP23, UTP3, UTP4, UVRAG, VAPB, VCF1,
VCL, VDR, VGLL4, VPS13A, VPS41, VPS53, VRK3, VTI1B, WARS1, WDCP, WDR11, WDR33, WDR36, WDR45B, WDR48, WDR74, WDR75, WDR77, WDR82, WDR89, WIPF2, WIZ, WNT3, WRAP53, WRAP73,
WWP2, XTBD1, YIPF3, YY1AP1, ZBTB24, ZBTB25, ZBTB39, ZC3H14, ZC3H7B, ZCCHC14, ZCCHC2, ZCCHC3, ZDHHC20, ZDHHC3, ZDHHC5, ZER1, ZFAND1, ZFAND6, ZFC3H1, ZFP36, ZFP69B, ZFYVE26, ZGRF1, ZKSCAN1, ZKSCAN4,
ZMYM3, ZNF117, ZNF12, ZNF121, ZNF138, ZNF146, ZNF2, ZNF219, ZNF226, ZNF24, ZNF253, ZNF254, ZNF257, ZNF267, ZNF268, ZNF280B, ZNF282, ZNF3, ZNF304, ZNF341, ZNF384, ZNF41, ZNF43, ZNF430, ZNF431,
ZNF444, ZNF473, ZNF486, ZNF493, ZNF503, ZNF513, ZNF518A, ZNF552, ZNF557, ZNF560, ZNF570, ZNF585B, ZNF595, ZNF628, ZNF646, ZNF649, ZNF675, ZNF676, ZNF678, ZNF680, ZNF682, ZNF687, ZNF695, ZNF714, ZNF721,
ZNF724, ZNF737, ZNF74, ZNF740, ZNF765, ZNF776, ZNF805, ZNF85, ZNF891, ZNF91, ZNF93, ZNF98, ZNFX1, ZNRD2, ZSCAN29, ZSWIM5

Targets supported by PAR-CLIP, qCLASH (4):
- MT-ND4L (mitochondrially encoded NADH 4L dehydrogenase)
- MT-ND5 (mitochondrially encoded NADH dehydrogenase 5)
- MYC (MYC proto-oncogene, bHLH transcription factor)
- TGM2 (transglutaminase 2)

Targets supported by qCLASH (11):
- MT-ND2 (mitochondrially encoded NADH dehydrogenase 2)
- SMYD5 (SMYD family member 5)
- LRRK1 (leucine rich repeat kinase 1)
- ENSG00000285238
- SEMA7A (semaphorin 7A (JohnMiltonHagen blood group))
- MT-ATP6 (mitochondrially encoded ATP synthase 6)
- FOXE1 (forkhead box E1)
- GNAI3 (G protein subunit alpha i3)
- NOC3L (NOC3 like DNA replication regulator)
- HIC1 (HIC ZBTB transcriptional repressor 1)
- KDM6A (lysine demethylase 6A)

microRNA: hsa-miR-320b
